Organism: Rattus norvegicus
Source: Gene Ontology annotations
Aspect: cellular component
Evidence codes: IBA biological aspect of ancestor; IDA direct assay; IEA electronic annotation; ISO sequence orthology; ISS sequence or structural similarity

Genes annotated directly (58):
- Actn1 (actinin, alpha 1): is active in, IBA | located in, ISS; IEA; ISO
- Actn4 (actinin alpha 4): is active in, IBA | located in, ISO
- Adra1a (adrenoceptor alpha 1A): located in, IDA PMID:18467629
- Ank1 (ankyrin 1): located in, IDA PMID:12631729; IDA PMID:9024692
- Ank3 (ankyrin 3): located in, IDA PMID:9664041
- Anxa5 (annexin A5): located in, IDA PMID:7585827
- Bin1 (bridging integrator 1): located in, IDA PMID:9182667
- C16h10orf71 (similar to human chromosome 10 open reading frame 71): is active in, IBA | located in, IDA PMID:28717008; IEA; ISO
- Cab39 (calcium binding protein 39): located in, IDA PMID:26971467
- Cacna1c (calcium voltage-gated channel subunit alpha1 C): located in, IDA (part of regular ventricular cardiac myocyte) PMID:11053140; IDA PMID:15980179; ISO
- Capn3 (calpain 3): located in, IDA PMID:19144634
- Casq2 (calsequestrin 2): is active in, IBA | located in, IDA (part of regular ventricular cardiac myocyte) PMID:11053140; ISO
- Cav3 (caveolin 3): located in, IDA PMID:15980179
- Csrp3 (cysteine and glycine rich protein 3): is active in, IBA | located in, IDA (part of fetal cardiomyocyte) PMID:12507422; IEA; ISO
- Des (desmin): is active in, IBA | located in, IDA PMID:23615443; ISS; IEA; ISO
- Dst (dystonin): is active in, ISO | located in, IEA; ISO
- Fbxl22 (F-box and leucine-rich repeat protein 22): located in, IDA PMID:22972877; IEA
- Fhl2 (four and a half LIM domains 2): located in, IDA PMID:11062252; IDA PMID:22851699; IEA; ISO
- Ggps1 (geranylgeranyl diphosphate synthase 1): located in, ISS; IEA; ISO
- Grin2b (glutamate ionotropic receptor NMDA type subunit 2B): located in, IDA PMID:15010472
- Grk3 (G protein-coupled receptor kinase 3): located in, IDA PMID:15584034
- Hdac4 (histone deacetylase 4): located in, IDA PMID:18250163
- Kcna5 (potassium voltage-gated channel subfamily A member 5): located in, IDA PMID:17054951
- Kcne1 (potassium voltage-gated channel subfamily E regulatory subunit 1): located in, IDA (part of cardiac muscle cell) PMID:11697903
- Krt8 (keratin 8): located in, IDA PMID:15247274; ISO
- Ldb3 (LIM domain binding 3): located in, IDA PMID:19377068; IEA; ISO
- LOC134478835 (palladin-like): located in, IDA PMID:11309420
- Myoz1 (myozenin 1): is active in, IBA | located in, IEA
- Mypn (myopalladin): colocalizes with, IEA | located in, IEA; ISO
- Nebl (nebulette): is active in, IBA | located in, IEA; ISS; ISO
- Nexn (nexilin (F actin binding protein)): is active in, IBA | located in, IDA PMID:19881492; IEA
- Nrap (nebulin-related anchoring protein): is active in, IBA | located in, IEA
- Obscn (obscurin, cytoskeletal calmodulin and titin-interacting RhoGEF): is active in, IBA | located in, IDA PMID:12631729; IDA PMID:16625317; ISO
- Pak1 (p21 (RAC1) activated kinase 1): located in, IDA PMID:14670848
- Palld (palladin, cytoskeletal associated protein): located in, IDA PMID:11553711; IDA PMID:16125169; IDA PMID:16868024; IEA; 1 more
- Palldl1 (palladin-like 1): located in, IDA PMID:11309420
- Pdlim1 (PDZ and LIM domain 1): is active in, IBA | located in, IDA PMID:22659164; IEA; ISO
- Pdlim3 (PDZ and LIM domain 3): is active in, IBA | located in, IDA PMID:9334352; IEA
- Pdlim5 (PDZ and LIM domain 5): is active in, IBA | located in, ISO
- Pgm1 (phosphoglucomutase 1): located in, IDA PMID:19377068
- Plec (plectin): is active in, ISO
- Ppp1r12a (protein phosphatase 1, regulatory subunit 12A): is active in, IBA | located in, ISS; ISO
- Ppp1r12b (protein phosphatase 1, regulatory subunit 12B): is active in, IBA | located in, ISO
- Prkd1 (protein kinase D1): located in, IDA PMID:15652511
- Rtl1 (retrotransposon-like 1): is active in, ISO | located in, ISO
- Rtn2 (reticulon 2): located in, ISS; IEA; ISO
- Ryr2 (ryanodine receptor 2): is active in, IBA | located in, IDA (part of regular ventricular cardiac myocyte) PMID:11053140; IDA PMID:15010472; IDA PMID:15980179; IDA PMID:17627991; 2 more
- S100a1 (S100 calcium binding protein A1): located in, IDA PMID:11156445
- Scn1a (sodium voltage-gated channel alpha subunit 1): located in, ISS; ISO
- Scn5a (sodium voltage-gated channel alpha subunit 5): located in, ISS; ISO
- Slc2a1 (solute carrier family 2 member 1): located in, IDA PMID:8214053
- Slc4a1 (solute carrier family 4 member 1 (Diego blood group)): located in, IDA PMID:12898519
- Slc8a1 (solute carrier family 8 member A1): located in, IDA (part of regular ventricular cardiac myocyte) PMID:11053140; IDA (part of regular ventricular cardiac myocyte) PMID:1514597
- Sri (sorcin): located in, IDA PMID:12754254; ISO
- Stk11 (serine/threonine kinase 11): located in, IDA PMID:26971467
- Synpo2 (synaptopodin 2): is active in, IBA | located in, IDA PMID:17923693; IEA; ISO
- Trim63 (tripartite motif containing 63): located in, ISS; IEA; ISO
- Vcl (vinculin): located in, IDA (part of regular ventricular cardiac myocyte) PMID:1514597

Genes annotated directly: located in, ISO (32):
Ahnak2 Akap4 Ank2 Bag3 Cacna1d Capzb Ctnnb1 Fbxo32 Fhl3 Fkbp1a Fkbp1b Flna Homer1 Hrc Hspb1 Jup Ky Myh6 Myh7 Myl12b Myl9 Nos1 Nos1ap Pde4b Pgm5
Ppp3cb Psen2 Scn8a Sphkap Sptan1 Synpo2l Xirp2

Genes annotated directly: located in, IEA; ISO (27):
Actn2, Asb2, Atp2b4, Bmp10, Cavin4, Cfl2, Cryab, Dmd, Dnajb4, Dnajb6, Glrx3, Igfn1, Jph1, Jph2, Kcnn2, Krt19, Myo18b, Myot, Myoz3, Neb, Ppp2r5a, Ppp3ca, Scn3b, Stub1, Syne2,
Tcap, Ttn

Genes annotated directly: located in, IEA (12):
- Kcnn1 (potassium calcium-activated channel subfamily N member 1)
- Dnajb7 (DnaJ heat shock protein family (Hsp40) member B7)
- Parvb (parvin, beta)
- Unc45b (unc-45 myosin chaperone B)
- Myzap (myocardial zonula adherens protein)
- Frg1 (FSHD region gene 1)
- Fbp2 (fructose-bisphosphatase 2)
- Kcnn3 (potassium calcium-activated channel subfamily N member 3)
- Smn1 (survival of motor neuron 1, telomeric)
- Flnc (filamin C)
- Trim54 (tripartite motif-containing 54)
- Parva (parvin, alpha)

Genes annotated directly: is active in, IBA | located in, IEA; ISO (4):
- Actn3 (actinin alpha 3)
- Itgb1bp2 (integrin subunit beta 1 binding protein 2)
- Myoz2 (myozenin 2)
- Sync (syncoilin, intermediate filament protein)

Genes annotated directly: is active in, IBA (9):
Synpo, Csrp1, Casq1, Csrp2, Ryr1, Pdlim7, Pdlim4, Pdlim2, Prickle4

GO term: Z disc
Platelike region of a muscle sarcomere to which the plus ends of actin filaments are attached.
Identifier: GO:0030018
Synonyms: Z band; Z disk; Z line
Parent terms: is a cellular anatomical structure; part of I band
Child terms with annotated genes: titin-telethonin complex (2)
